Organism: Homo sapiens
Source: Harmonizome dataset HMDB Metabolites of Enzymes
Set type: metabolite
Association: protein-metabolite associations by manual literature curation
Measurement: association by literature curation

Genes (108):
DGKE, PLPP1, CDIPT, PLCD3, PLCD4, DGKD, KSR2, PITPNM1, DGKI, TRPC6, PLCB2, RASGRP4, PNLIP, DGAT2L6, PRKCZ, PLCE1, RASSF1, ARHGAP45, AGK, AWAT1, CDC42BPB, PLEKHM3, PRKCG, LIPC, PRKCQ,
PLCG1, RASGRP1, PNLIPRP2, LIPF, PRKCE, ARHGEF2, SGMS1, AWAT2, PLCH2, PNPLA4, ROCK2, SGMS2, PLCH1, BRAF, GAL3ST1, DGKK, ROCK1, PLCZ1, LIPG, PLPP3, PLCB1, LIPE, GMIP, PRKD3, SLC27A1,
MOGAT1, PLCD1, PRKCD, PGS1, TRPC7, DGKG, MYO9B, LPL, PRKCH, PRKCB, RAPGEF2, DGAT1, PNLIPRP1, MOGAT3, DGAT2, DEF8, DAGLB, PLPP2, RAF1, PLEKHM1, RASGRP2, PRKD2, PRKCA, MOGAT2, TNS2,
VAV3, CDS2, KSR1, CHPT1, PRKCI, DGKA, CDC42BPA, AKAP13, CDS1, PLCB4, TRPC3, ARHGAP29, PNPLA3, PNPLA2, CIT, CDC42BPG, PLCB3, UNC13A, ARAF, UNC13B, DAGLA, ARHGEF28, PCYT1A, STAC3, PRKD1,
DGKH, PLCG2, PNLIPRP3, DGKQ, VAV2, DGKB, CEL, UNC13C

Set: DG(20:3n6/0:0/22:6n3)
Link: http://www.hmdb.ca/metabolites/HMDB56331
